GO term: GATOR1 complex
Species: Mus musculus
Database: Gene Ontology annotations
Description: A GTPase-activating protein (GAP) complex that regulates TORC1 signaling by interacting with the Rag GTPase. In human, the GATOR1 complex consists of DEPDC5, NPRL2, and NPRL3. In S. cerevisiae, this complex is referred to as SEACIT and contains the Iml1p, Npr2p, and Npr3p proteins.
Identifier: GO:1990130
Synonyms: IML1 complex; SEACIT complex
Parent terms: is a protein-containing complex; part of Seh1-associated complex
Aspect: cellular component
Evidence codes: IBA biological aspect of ancestor; IEA electronic annotation; ISO sequence orthology; ISS sequence or structural similarity

Genes annotated directly (5):
- Depdc5 (DEP domain containing 5): part of, ISS; IBA; ISO
- Nprl2 (NPR2 like, GATOR1 complex subunit): part of, IBA; IEA; ISO
- Nprl3 (nitrogen permease regulator-like 3): part of, ISS; IBA; IEA; ISO
- Rraga (Ras-related GTP binding A): colocalizes with, ISS; IEA; ISO
- Szt2 (SZT2 subunit of KICSTOR complex): colocalizes with, ISS; IEA; ISO
